ZBED9
Homo sapiens, miEAA, miRTarBase mature

microRNAs (20):
hsa-miR-6785-5p hsa-miR-1178-5p hsa-miR-6883-5p hsa-miR-1273h-5p hsa-miR-30b-3p hsa-miR-6780a-5p hsa-miR-6134 hsa-miR-7106-5p hsa-miR-4502 hsa-miR-6779-5p hsa-miR-3689b-3p hsa-miR-1233-5p hsa-miR-3689c hsa-miR-6799-5p hsa-miR-4728-5p hsa-miR-6778-5p hsa-miR-452-3p hsa-miR-149-3p hsa-miR-3689a-3p hsa-miR-219b-5p
